# Ocular albinism with late-onset sensorineural deafness

Organism: Homo sapiens
Source: Orphanet rare diseases and associated genes

Ocular albinism with late-onset sensorineural deafness is a rare, X-linked inherited subtype of ocular albinism characterized by severe visual impairment, translucent pale-blue irises, a reduction in the retinal pigment and moderately severe deafness with onset ranging from adolescence to fourth or fifth decade of life.

Associated genes (1):
- AP3D1 (adaptor related protein complex 3 subunit delta 1): candidate gene tested, (not yet assessed)

Identifier: ORPHA:1000
Parent terms: is a Rare syndromic genetic deafness; is a Ocular albinism
